Organism: Homo sapiens
Source: ChEA3 tissue library, ovary
Content: genes co-expressed with the factor in samples of this tissue

Co-expressed genes (300):
ZNF880 ZNF350 ZNF468 ZNF701 CDC42 ZNF610 ZNF93 ZNF808 ZNF816 ZNF28 TMEM50B ZNF84 FAM204A C3orf38 PCNP ZNF548 MYNN UBXN2B ZIK1 FASTKD2 ZNF528 ZNF845 ZNF410 MRPL42 C6orf62
CAPZA2 SINHCAF CXADR HBP1 RO60 ZNF140 DCUN1D1 SYPL1 SHOC2 TMEM230 ZNF626 SRP9 ATP6AP2 LIN7C MEAF6 ZNF322 TM9SF2 SGPL1 ZNF420 SLC30A7 CACUL1 TOR1AIP2 TBL1XR1 C5orf22 TMEM59
SDHD ZMPSTE24 RBBP4 BAG5 SLC35A5 CREB1 TMBIM4 ACVR2A B2M RBM7 ZNF254 ZNF271P LAMTOR3 PTBP2 ZNF543 COMMD10 MIER1 ZNF260 RNF170 PPP2R5C ZNF709 ZNF426 ZNF268 TMEM33 ZNF525
ZSCAN31 PAFAH1B2 ING3 ZNF772 IFT52 RNF141 ZNF304 TMED2 TMSB4X ARL14EP CGRRF1 ZNF680 THUMPD1 COMMD2 SPIN1 ZNF613 PRKRA RPS19 CALM2 ARFIP1 BROX PPP1CB ZNF730 NCK1 AP5M1
TMBIM6 SRSF3 ZNF160 ARID5B ZNF24 SCP2 ATP6V1G1 ZNF681 ZNF148 ATRAID ZNF518B SLC30A9 ZFX SKIL AFTPH MAT2B MAP9 ARPC5 ASAH1 SET CD164 PLSCR1 ZNF184 RBBP9 RNF13
LMBRD1 CNOT9 MOB1A ZNF738 MOB4 LAMP2 YPEL5 PARD6B PAN3 GPBP1L1 SMU1 ZNF10 ARK2N LZIC PYURF MRPS10 PIGC CD9 TMEM267 WTAP STK17B LLNLR-285B5.1 SOX4 TRUB1 CTD-3018O17.6
THNSL1 STXBP3 GOLGA7 ZNF600 ATL2 CTD-2245F17.3 TMEM35B GGPS1 HIBCH TES CTD-2666L21.1 TMEM139 ADD3 MTPAP MAGT1 KBTBD3 AZIN1 SUMO1 RPE ASNSD1 GLUL SLC30A6 FAM114A1 SEPTIN2 CEP70
TSPAN6 H1-2 KLHL27 ZNF614 SEC22B RLF ZNF33A POGLUT1 VPS35 ANAPC16 ILF2 MRS2 TSN STT3A TXNL1 YTHDF2 ZNF451 NPC2 NIPSNAP3A TMEM209 CGGBP1 MPZL2 SPCS2 ZNF100 POLR1H
VN1R85P TTC5 TTC39C CEP20 FNIP1 ABI1 ZFR C1orf174 TIA1 ANXA3 RMND5A UFM1 DCAF10 STOX1 ZNF879 UBA3 ROR1 PEX19 H2BC4 FBXO3 RNF138 MTERF1 FOXN2 ARRDC3 COMMD3
GSKIP ZNF229 SPCS1 COMMD6 ZNF561 ZNF616 MAGED2 ACP1 MLF1 ZNF146 MED4 XRN2 ABHD16A SKP1 EIF4E TMEM87A CAND1 ZFAND6 TMTC3 SLC25A3P1 IFT38 RAB18 SRI TMEM14A CRIPT
FAM76A SOCS6 NDUFA5 SYNJ2BP SEC62 LCLAT1 KRCC1 COXFA4 ZNF253 RIN2 TMEM128 USP28 TMED10 FKBP9 ST7 NSUN3 PRPF40A IFNGR1 PACRG VRK2 BCL10 BKGD BTF3L4 WDR48 SLX4IP
THAP5 NSL1 XRCC5 KATNBL1 SMIM30 PSENEN SF3B1 GNG10 DOK5 UBXN10 MARCHF7 TANK API5 PLPP5 KLF10 KANSL1L ZNF765 SP3 ZNF559 AIG1 NEDD1 TSTD2 NCKAP1 MED21 SLPI

Transcription factor: ZNF649 (zinc finger protein 649)
